# ACTR10

Organism: Homo sapiens
Source: miEAA, miRTarBase mature

microRNAs (5):
hsa-miR-4668-5p, hsa-miR-3613-3p, hsa-miR-30b-5p, hsa-miR-449b-3p, hsa-let-7f-5p
